U4/U6 x U5 tri-snRNP complex (GO:0046540)
Mus musculus, miEAA, GO Annotations indirect mature

microRNAs (62):
mmu-miR-10a-5p, mmu-miR-10b-5p, mmu-miR-1192, mmu-miR-1195, mmu-miR-1199-5p, mmu-miR-125a-5p, mmu-miR-125b-1-3p, mmu-miR-125b-5p, mmu-miR-129-1-3p, mmu-miR-129-2-3p, mmu-miR-129-5p, mmu-miR-136-5p, mmu-miR-139-5p, mmu-miR-149-5p, mmu-miR-181a-5p, mmu-miR-1892, mmu-miR-1896, mmu-miR-190a-5p, mmu-miR-1b-5p, mmu-miR-207, mmu-miR-223-3p, mmu-miR-27a-3p, mmu-miR-27b-3p, mmu-miR-290a-5p, mmu-miR-292a-5p,
mmu-miR-3058-5p, mmu-miR-3089-5p, mmu-miR-3097-3p, mmu-miR-329-3p, mmu-miR-335-3p, mmu-miR-335-5p, mmu-miR-337-3p, mmu-miR-339-5p, mmu-miR-344-3p, mmu-miR-344c-3p, mmu-miR-351-5p, mmu-miR-362-3p, mmu-miR-3961, mmu-miR-3966, mmu-miR-425-5p, mmu-miR-466b-3p, mmu-miR-466c-3p, mmu-miR-466g, mmu-miR-466m-3p, mmu-miR-466o-3p, mmu-miR-466p-3p, mmu-miR-495-3p, mmu-miR-5098, mmu-miR-5120, mmu-miR-5123,
mmu-miR-5125, mmu-miR-5135, mmu-miR-541-5p, mmu-miR-665-3p, mmu-miR-670-5p, mmu-miR-673-5p, mmu-miR-717, mmu-miR-767, mmu-miR-770-5p, mmu-miR-802-5p, mmu-miR-804, mmu-miR-876-5p
